GOBP_RESPONSE_TO_DSRNA
Mus musculus, MSigDB 2026.2.Mm, GO biological process

response to dsRNA

Exact source: GO:0043331

Members (66):
- Camp (cathelicidin antimicrobial peptide)
- Card9 (caspase recruitment domain family, member 9)
- Cgas (cyclic GMP-AMP synthase)
- Ddx1 (DEAD box helicase 1)
- Ddx21 (DExD box helicase 21)
- Dhx36 (DEAH-box helicase 36)
- Dhx9 (DExH-box helicase 9)
- Gm13271 (predicted gene 13271)
- Gm13275 (predicted gene 13275)
- Gm13276 (predicted gene 13276)
- Gm13283 (predicted gene 13283)
- Hcfc2 (host cell factor C2)
- Ifih1 (interferon induced with helicase C domain 1)
- Ifna1 (interferon alpha 1)
- Ifna11 (interferon alpha 11)
- Ifna12 (interferon alpha 12)
- Ifna13 (interferon alpha 13)
- Ifna14 (interferon alpha 14)
- Ifna15 (interferon alpha 15)
- Ifna16 (interferon alpha 16)
- Ifna2 (interferon alpha 2)
- Ifna4 (interferon alpha 4)
- Ifna5 (interferon alpha 5)
- Ifna6 (interferon alpha 6)
- Ifna7 (interferon alpha 7)
- Ifna9 (interferon alpha 9)
- Ifnab (interferon alpha B)
- Ifnb1 (interferon beta 1, fibroblast)
- Ifne (interferon epsilon)
- Ifnk (interferon kappa)
- Irak3 (interleukin-1 receptor-associated kinase 3)
- Irf3 (interferon regulatory factor 3)
- Kcnj8 (potassium inwardly-rectifying channel, subfamily J, member 8)
- Mapk1 (mitogen-activated protein kinase 1)
- Mapk3 (mitogen-activated protein kinase 3)
- Mavs (mitochondrial antiviral signaling protein)
- Mul1 (mitochondrial ubiquitin ligase activator of NFKB 1)
- Nfkb1 (nuclear factor of kappa light polypeptide gene enhancer in B cells 1, p105)
- Nfkbia (nuclear factor of kappa light polypeptide gene enhancer in B cells inhibitor, alpha)
- Nod2 (nucleotide-binding oligomerization domain containing 2)
- Npm1 (nucleophosmin 1)
- Oas1a (2'-5' oligoadenylate synthetase 1A)
- Oas1c (2'-5' oligoadenylate synthetase 1C)
- Oas1d (2'-5' oligoadenylate synthetase 1D)
- Oas1e (2'-5' oligoadenylate synthetase 1E)
- Oas1f (2'-5' oligoadenylate synthetase 1F)
- Oas1h (2'-5' oligoadenylate synthetase 1H)
- Oas3 (2'-5' oligoadenylate synthetase 3)
- P2rx7 (purinergic receptor P2X, ligand-gated ion channel, 7)
- Pde12 (phosphodiesterase 12)
- Peli1 (pellino 1)
- Pmaip1 (phorbol-12-myristate-13-acetate-induced protein 1)
- Pqbp1 (polyglutamine binding protein 1)
- Rftn1 (raftlin lipid raft linker 1)
- Rftn2 (raftlin family member 2)
- Rigi (RNA sensor RIG-I)
- Riok3 (RIO kinase 3)
- Ripk2 (receptor (TNFRSF)-interacting serine-threonine kinase 2)
- Slc22a4 (solute carrier family 22 (organic cation transporter), member 4)
- Slc3a2 (solute carrier family 3 (activators of dibasic and neutral amino acid transport), member 2)
- Stat1 (signal transducer and activator of transcription 1)
- Sting1 (stimulator of interferon response cGAMP interactor 1)
- Ticam1 (TIR domain containing adaptor molecule 1)
- Tlr3 (toll-like receptor 3)
- Zc3hav1 (zinc finger CCCH type, antiviral 1)
- Zcchc3 (zinc finger, CCHC domain containing 3)
